# LANCL2

Organism: Homo sapiens
Source: miEAA, NPInter mature

microRNAs (11):
- hsa-miR-1207-3p
- hsa-miR-1261
- hsa-miR-1294
- hsa-miR-1827
- hsa-miR-1909-3p
- hsa-miR-3065-3p
- hsa-miR-3119
- hsa-miR-3125
- hsa-miR-3190-5p
- hsa-miR-489-3p
- hsa-miR-548c-3p
